# bis(5'-adenosyl)-pentaphosphatase activity

Organism: Xenopus tropicalis
Source: Gene Ontology annotations
Aspect: molecular function
Evidence codes: IBA biological aspect of ancestor

Catalysis of the reaction: P1-P6-bis(5'-adenosyl) pentaphosphate + H2O = AMP + adenosine 5'-tetraphosphate.

Genes annotated directly (1):
- nudt4 (nudix hydrolase 4): enables, IBA

Identifier: GO:0034432
Synonyms: AP(5)A hydrolase activity; AP-5-A hydrolase activity; AP5A hydrolase activity; Ap5a pyrophosphohydrolase activity; diadenosine 5',5'''-P1,P6-pentaphosphate hydrolase activity
Parent terms: is a pyrophosphatase activity
